GO term: alpha-1,6-mannosyltransferase activity
Species: Saccharomyces cerevisiae S288C
Database: Gene Ontology annotations
Description: Catalysis of the transfer of a mannose residue to an oligosaccharide, forming an alpha-(1->6) linkage.
Identifier: GO:0000009
Synonyms: 1,6-alpha-mannosyltransferase activity
Parent terms: is a mannosyltransferase activity
Child terms with annotated genes: initiation-specific glycolipid 1,6-alpha-mannosyltransferase activity (2); dol-P-Man:Man(7)GlcNAc(2)-PP-Dol alpha-1,6-mannosyltransferase activity (1); GDP-Man:Man(2)GlcNAc(2)-PP-Dol alpha-1,6-mannosyltransferase activity (1); dol-P-Man:Man(1)GlcN-acyl-PI alpha-1,6-mannosyltransferase activity (1)
Aspect: molecular function
Evidence codes: IBA biological aspect of ancestor; IDA direct assay; IEA electronic annotation; IMP mutant phenotype; NAS non-traceable author statement; RCA reviewed computational analysis; TAS traceable author statement

Genes annotated directly (10):
- GPI18 (GPI-anchor transamidase GPI18): enables, IEA
- ANP1 (Anp1p): contributes to, IDA PMID:10037752; IBA | enables, IDA PMID:9430634
- ALG12 (dolichyl-P-Man:Man(7)GlcNAc(2)-PP-dolichol alpha-1,6-mannosyltransferase): enables, IMP PMID:10336995; IBA; RCA (part of dolichol-linked oligosaccharide biosynthetic process; occurs in cytosol; has input dolichyl D-mannosyl phosphate; has input alpha-Man-(1->2)-alpha-Man-(1->2)-alpha-Man-(1->3)-[alpha-Man-(1->2)-alpha-Man-(1->3)-alpha-Man-(1->6)]-beta-Man-(1->4)-beta-GlcNAc-(1->4)-alpha-GlcNAc(PP-Dol); has output dolichyl phosphate)
- VAN1 (Van1p): contributes to, IDA PMID:12235155; IBA | enables, IDA PMID:9430634
- MNN10 (alpha-1,6-mannosyltransferase): enables, IDA PMID:10037752; IDA PMID:9430634
- HOC1 (alpha-1,6-mannosyltransferase): contributes to, IDA PMID:10037752 | enables, IDA PMID:10037752; IEA
- MNN9 (mannosyltransferase complex subunit MNN9): contributes to, IDA PMID:19249370; IDA PMID:9430634; IBA
- OCH1 (initiation-specific alpha-1,6-mannosyltransferase): enables, IDA PMID:17042779; IMP PMID:8253757; IDA PMID:9276464; IEA; 1 more
- MNN11 (alpha-1,6-mannosyltransferase): enables, IDA PMID:10635561; IDA PMID:9430634; IBA
- ALG2 (GDP-Man:Man(1)GlcNAc(2)-PP-dolichol alpha-1,3-mannosyltransferase): enables, TAS

Complexes and other annotated entities (2):
- alpha-1,6-mannosyltransferase complex, M-Pol II variant: enables, NAS PMID:10037752
- alpha-1,6-mannosyltransferase complex, M-Pol I variant: enables, IDA PMID:24026536
